Structure: cochlear duct mesenchyme
Species: Mus musculus
Database: Alliance of Genome Resources curated wild-type expression
Identifier: EMAPA:17599
Parent terms: is a vestibular component mesenchyme; part of cochlear duct
Aspect: anatomical structure

Genes expressed here (25):
- Adamts9 (ADAM metallopeptidase with thrombospondin type 1 motif 9): (TS25, RNA in situ) PMID:15939373
- Akr1c6 (aldo-keto reductase family 1, member C6): (TS23, RNA in situ) PMID:21267068
- Aldh1a2 (aldehyde dehydrogenase family 1, subfamily A2): (TS22, RNA in situ) PMID:11472854
- Arnt (aryl hydrocarbon receptor nuclear translocator): (TS25, RNA in situ) PMID:12502753
- Arnt2 (aryl hydrocarbon receptor nuclear translocator 2): (TS25, RNA in situ) PMID:12502753; (TS23, RNA in situ) PMID:12502753
- Ca2 (carbonic anhydrase 2): (TS23, RNA in situ) PMID:23233153
- Cd44 (CD44 antigen): (TS26, immunohistochemistry) PMID:34395423; (TS23, immunohistochemistry) PMID:34395423
- Cnmd (chondromodulin): (TS23, RNA in situ) PMID:21267068
- Cpz (carboxypeptidase Z): (TS25, immunohistochemistry) PMID:11287206; (TS23, immunohistochemistry) PMID:11287206
- Dct (dopachrome tautomerase): (TS22, RNA in situ) PMID:11472854; (TS20, RNA in situ) PMID:11472854
- Dusp7 (dual specificity phosphatase 7): (TS20, RNA in situ) PMID:18058922; (TS22, RNA in situ) PMID:18058922; 1 more
- Dusp9 (dual specificity phosphatase 9): (TS24, RNA in situ) PMID:18058922; (TS22, RNA in situ) PMID:18058922
- Enpp2 (ectonucleotide pyrophosphatase/phosphodiesterase 2): (TS21, RNA in situ) PMID:17366625
- Fgfr1 (fibroblast growth factor receptor 1): (TS22, RNA in situ) PMID:20131355; (TS21, RNA in situ) PMID:20131355
- Fgfr4 (fibroblast growth factor receptor 4): (TS26, RNA in situ) PMID:20131355; (TS24, RNA in situ) PMID:20131355
- Gata2 (GATA binding protein 2): (TS26, immunohistochemistry) PMID:20652952
- Inhba (inhibin beta-A): (TS20, RNA in situ) PMID:7821227; (TS21, RNA in situ) PMID:7821227
- Lrig2 (leucine-rich repeats and immunoglobulin-like domains 2): (TS20, knock-in reporter) PMID:24086156; (TS24, knock-in reporter) PMID:24086156
- Nnat (neuronatin): (TS21, RNA in situ) PMID:7556909; (TS23, RNA in situ) PMID:7556909
- Rarb (retinoic acid receptor, beta): (TS23, RNA in situ) PMID:8199055
- Smad1 (SMAD family member 1): (TS21, immunohistochemistry) PMID:37237002; (TS20, immunohistochemistry) PMID:37237002
- Smad5 (SMAD family member 5): (TS20, immunohistochemistry) PMID:37237002; (TS21, immunohistochemistry) PMID:37237002
- Smad9 (SMAD family member 9): (TS20, immunohistochemistry) PMID:37237002; (TS21, immunohistochemistry) PMID:37237002
- Sned1 (sushi, nidogen and EGF-like domains 1): (TS22, RNA in situ) PMID:15162516
- Tgfbi (transforming growth factor, beta induced): (TS25, RNA in situ) PMID:12963107
